Organism: Homo sapiens
Source: Enrichr library Rummagene signatures
Set type: gene sets mined from supplementary tables of open-access papers
Resource: https://rummagene.com/

Labelled down (74):
MSRA, WIF1, PRG4, CPS1, MAT1A, ADK, SELENBP1, HDLBP, DDT, NOP56, XDH, ADH4, NUCLEOLIN, CNN1, LGALS4, SQOR, SLMAP, CHCHD3, DAP, SCP2, AKR1B15, TBL3, STAB2, IGF2BP2, GLUD1,
DDTL, NOP58, TXNDC12, GLUD2, HNRNPDL, MTHFR, SPATS2, DBI, TRAP1, CRISP3, MCCC1, GLDC, CKM, NOC4L, GCSH, PYCR1, ACACB, CENPE, CAT, RIDA, ABCF1, CBS, ACOX1, NHERF2, FABP3,
AGPS, GPI, AHCY, NXNL2, MUC17, AMPD2, GANAB, HSP90B1, HSP90B2P, HPGDS, CTSZ, ALDOA, CTSA, FKBP9, HSD17B4, ALDH7A1, AKR1B10, NEFH, VWDE, HSD17B8, ACADSB, LACTB2, AKR1B1, ACSL1

Gene list: PMC4131143-18 2014 1558 MOESM2 ESM.xlsx-2b D5 Vs YA down-Unnamed 7
Study: PMC4131143
